Organism: Gallus gallus
Source: Gene Ontology annotations
Aspect: biological process
Evidence codes: IBA biological aspect of ancestor; IEA electronic annotation

Genes annotated directly (3):
- CBX5 (chromobox 5): involved in, IEA
- TASOR (transcription activation suppressor): involved in, IBA; IEA
- PPHLN1 (periphilin 1): involved in, IBA; IEA

GO term: protein localization to heterochromatin
Any process in which a protein is transported to, or maintained at, a part of a chromosome that is organized into heterochromatin.
Identifier: GO:0097355
Synonyms: protein localisation to heterochromatin
Parent terms: is a protein localization to chromatin
